Organism: Homo sapiens
Source: TISSUES (Jensen lab), knowledge channel; confidence from 1 to 5
Aspect: BrendaTissueOBO

Genes annotated directly: confidence 4, UniProtKB-RC (8):
CASR, COMMD5, MS4A7, PKIG, KCNJ16, SNX15, PPP1R8, VPS29

Term: parathyroid gland
Any of usually four small endocrine glands that are adjacent to or embedded in the thyroid gland and produce parathyroid hormone.
Identifier: BTO:0000997
Parent terms: is a endocrine gland; part of throat; part of thyroid gland
